BIOCARTA_NPP1_PATHWAY
Rattus norvegicus, MSigDB C2, Enrichment Map gene sets

Note: members projected from human orthologs

Genes (8):
Spp1, Alpl, Enpp1, Ibsp, Col4a5, Col4a2, Col4a3, Col4a1
